# eukaryotic translation initiation factor 2alpha kinase activity

Organism: Rattus norvegicus
Source: Gene Ontology annotations
Aspect: molecular function
Evidence codes: IBA biological aspect of ancestor; IDA direct assay; IEA electronic annotation; ISO sequence orthology; ISS sequence or structural similarity

Catalysis of the reaction: ATP + [eukaryotic translation initiation factor 2 alpha subunit] = ADP + [eukaryotic translation initiation factor 2 alpha subunit] phosphate.

Genes annotated directly (4):
- Eif2ak1 (eukaryotic translation initiation factor 2 alpha kinase 1): enables, IDA PMID:7908290; ISS; ISS (part of positive regulation of mitophagy; part of protein localization to mitochondrion); IBA; 1 more
- Eif2ak2 (eukaryotic translation initiation factor 2-alpha kinase 2): enables, IBA; ISO
- Eif2ak3 (eukaryotic translation initiation factor 2 alpha kinase 3): enables, IDA PMID:9819435; ISS; IBA; IEA; 1 more
- Eif2ak4 (eukaryotic translation initiation factor 2 alpha kinase 4): enables, IEA; ISS; IBA; ISO

Identifier: GO:0004694
Parent terms: is a protein serine/threonine kinase activity
